# heme biosynthetic process

Organism: Drosophila melanogaster
Source: Gene Ontology annotations
Aspect: biological process
Evidence codes: IBA biological aspect of ancestor; IEA electronic annotation; ISS sequence or structural similarity; TAS traceable author statement

The chemical reactions and pathways resulting in the formation of heme, any compound of iron complexed in a porphyrin (tetrapyrrole) ring, from less complex precursors.

Genes annotated directly (13):
- Alas (Aminolevulinate synthase): involved in, ISS; IBA
- Urod (Uroporphyrinogen decarboxylase): involved in, IBA
- Hmbs (Hydroxymethylbilane synthase): involved in, ISS; IBA
- CG5532 (uncharacterized protein): involved in, ISS
- HisT (Histamine transporter): involved in, IEA
- Uros1 (Uroporphyrinogen III synthase 1): involved in, ISS
- Coprox (Coproporphyrinogen oxidase): involved in, ISS; IBA; IEA
- Cox10 (Cytochrome c oxidase assembly factor 10): involved in, IEA
- Pbgs (Porphobilinogen synthase): involved in, IBA
- Uros2 (Uroporphyrinogen III synthase 2): involved in, ISS
- Ppox (Protoporphyrinogen oxidase): involved in, ISS; IBA
- fh (frataxin): involved in, TAS PMID:18540637
- FeCH (Ferrochelatase): involved in, IEA; ISS; IBA

Further genes annotated to more specific terms (1):
CG3803

Identifier: GO:0006783
Synonyms: haem biosynthesis; haem biosynthetic process; heme anabolism; heme biosynthesis; heme formation; heme synthesis
Parent terms: is a porphyrin-containing compound biosynthetic process; is a heme metabolic process; is a pigment biosynthetic process
Child terms with annotated genes: heme A biosynthetic process (3); heme B biosynthetic process (2)
